Organism: Homo sapiens
Source: miEAA, NPInter mature

microRNAs (2):
- hsa-miR-301a-3p
- hsa-miR-19b-1-5p

microRNA set: AC092155.4
